Disease: CEP164-related ciliopathy
Species: Homo sapiens
Database: GenCC gene-disease validity submissions
Identifier: MONDO:0700344

Genes (1):
- CEP164 (centrosomal protein 164): definitive (autosomal recessive, ClinGen) PMID:17954613 PMID:22863007
